# secretory vesicle

Organism: Homo sapiens
Source: Gene Ontology annotations
Aspect: cellular component
Further genes annotated only to more specific terms: 1113
Evidence codes: IBA biological aspect of ancestor; IDA direct assay; IEA electronic annotation

A cytoplasmic, membrane bound vesicle that is capable of fusing to the plasma membrane to release its contents into the extracellular space.

Genes annotated directly (7):
- BAIAP3 (BAI1 associated protein 3): is active in, IBA
- BDNF (brain derived neurotrophic factor): is active in, IEA
- BICD1 (BICD cargo adaptor 1): located in, IDA PMID:20089649
- DYNLT1 (dynein light chain Tctex-type 1): located in, IDA (part of osteoclast) PMID:21262767
- RAB10 (RAB10, member RAS oncogene family): is active in, IBA
- RAB3D (RAB3D, member RAS oncogene family): located in, IDA (part of osteoclast) PMID:21262767
- SLC30A2 (solute carrier family 30 member 2): located in, IDA PMID:19496757

Genes annotated directly: located in, IEA (4):
NCSTN, SYT7, STX7, ATP8A1

Identifier: GO:0099503
Parent terms: is a cytoplasmic vesicle
Child terms with annotated genes: secretory granule (926); exocytic vesicle (275)
